Organism: Homo sapiens
Source: Harmonizome dataset HPO Gene-Disease Associations
Set type: phenotype
Association: gene-phenotype associations by mapping disease genes to disease phenotypes
Measurement: association by data aggregation

Genes (49):
- ACTA1 (actin alpha 1, skeletal muscle)
- CHRNA1 (cholinergic receptor nicotinic alpha 1 subunit)
- CHRNB1 (cholinergic receptor nicotinic beta 1 subunit)
- CHRND (cholinergic receptor nicotinic delta subunit)
- CHRNE (cholinergic receptor nicotinic epsilon subunit)
- CHRNG (cholinergic receptor nicotinic gamma subunit)
- CNTN1 (contactin 1)
- COL6A1 (collagen type VI alpha 1 chain)
- COL6A2 (collagen type VI alpha 2 chain)
- COL6A3 (collagen type VI alpha 3 chain)
- COX15 (cytochrome c oxidase assembly factor COX15)
- CRPPA (CDP-L-ribitol pyrophosphorylase A)
- DHCR7 (7-dehydrocholesterol reductase)
- DMPK (DM1 protein kinase)
- DNM1L (dynamin 1L)
- DNM2 (dynamin 2)
- DOK7 (docking protein 7)
- ERBB3 (erb-b2 receptor tyrosine kinase 3)
- FGFR3 (fibroblast growth factor receptor 3)
- GBA1 (glucosylceramidase beta 1)
- GBE1 (1,4-alpha-glucan branching enzyme 1)
- GLE1 (GLE1 RNA export mediator)
- GMPPB (GDP-mannose pyrophosphorylase B)
- IGHMBP2 (immunoglobulin mu DNA binding protein 2)
- KIF5C (kinesin family member 5C)
- KLHL41 (kelch like family member 41)
- LMNA (lamin A/C)
- MEGF10 (multiple EGF like domains 10)
- MTM1 (myotubularin 1)
- MUSK (muscle associated receptor tyrosine kinase)
- MYCN (MYCN proto-oncogene, bHLH transcription factor)
- NDN (necdin, MAGE family member)
- NEB (nebulin)
- NECAP1 (NECAP endocytosis associated 1)
- PHGDH (phosphoglycerate dehydrogenase)
- PLOD1 (procollagen-lysine,2-oxoglutarate 5-dioxygenase 1)
- RAPSN (receptor associated protein of the synapse)
- RYR1 (ryanodine receptor 1)
- SELENON (selenoprotein N)
- SMN1 (survival of motor neuron 1, telomeric)
- SNRPN (small nuclear ribonucleoprotein polypeptide N)
- TMCO1 (transmembrane and coiled-coil domains 1)
- TPM3 (tropomyosin 3)
- TRPV4 (transient receptor potential cation channel subfamily V member 4)
- TSFM (Ts translation elongation factor, mitochondrial)
- UBA1 (ubiquitin like modifier activating enzyme 1)
- WDR62 (WD repeat domain 62)
- ZC4H2 (zinc finger C4H2-type containing)
- ZMPSTE24 (zinc metallopeptidase STE24)

Gene set: decreased fetal movement
An abnormal reduction in quantity or strength of fetal movements. (Human Phenotype Ontology, HP_0001558)
Link: http://compbio.charite.de/hpoweb/showterm?id=HP:0001558
